Cell type: interstitial fibroblast of external urethral sphincter, urethra female
Species: Homo sapiens
Database: Human Reference Atlas ASCT+B tables
Located in: female external urethral sphincter
Organ: urethra female

Gene markers (3):
CXCL14, MFAP5, PDGFRA
